Organism: Bos taurus
Source: Gene Ontology annotations
Aspect: molecular function
Evidence codes: IBA biological aspect of ancestor; IDA direct assay; IEA electronic annotation; IMP mutant phenotype; IPI physical interaction; ISS sequence or structural similarity

Genes annotated directly (9):
- AP2B1 (adaptor related protein complex 2 subunit beta 1): enables, IEA; IBA
- ARRB1 (arrestin beta 1): enables, IMP PMID:19710023
- CLBA1: enables, IEA; IBA
- CLINT1: enables, IBA; IEA
- DNAJC6 (DnaJ heat shock protein family (Hsp40) member C6): enables, IPI with UniProtKB:B5ATG0, UniProtKB:C0MHR2 PMID:12732633; IDA PMID:15023062; IDA PMID:7705342; IBA
- ENTHD1 (ENTH domain containing 1): enables, IBA
- EPN1 (epsin 1): enables, IBA
- GAK (cyclin G associated kinase): enables, IBA
- NCALD (neurocalcin delta): enables, ISS

Genes annotated directly: enables, IEA (14):
- AP4B1 (adaptor related protein complex 4 subunit beta 1)
- AFTPH (aftiphilin)
- LRRK2 (leucine rich repeat kinase 2)
- HIP1R (huntingtin interacting protein 1 related)
- HIP1 (huntingtin interacting protein 1)
- PIK3C2A (phosphatidylinositol-4-phosphate 3-kinase catalytic subunit type 2 alpha)
- TOM1L2 (target of myb1 like 2 membrane trafficking protein)
- LOC529992
- TOM1 (target of myb1 membrane trafficking protein)
- AP1B1 (adaptor related protein complex 1 subunit beta 1)
- SMAP1 (small ArfGAP 1)
- TOM1L1 (target of myb1 like 1 membrane trafficking protein)
- PICALM
- SNAP91 (synaptosome associated protein 91)

Further genes annotated to more specific terms (9):
- CALY (calcyon neuron specific vesicular protein)
- CLTA
- CLTB
- CLTC
- GPR107 (G protein-coupled receptor 107)
- LMBRD1 (LMBR1 domain containing 1)
- LRP1 (LDL receptor related protein 1)
- NSG1 (neuronal vesicle trafficking associated 1)
- NSG2 (neuronal vesicle trafficking associated 2)

GO term: clathrin binding
Binding to a clathrin heavy or light chain, the main components of the coat of coated vesicles and coated pits, and which also occurs in synaptic vesicles.
Identifier: GO:0030276
Parent terms: is a protein binding
Child terms with annotated genes: clathrin heavy chain binding (8); clathrin light chain binding (4)
